Organism: Homo sapiens
Source: Gene Ontology annotations
Aspect: biological process
Evidence codes: IBA biological aspect of ancestor; IMP mutant phenotype; NAS non-traceable author statement

Genes annotated directly (8):
- CDKAL1 (CDKAL1 threonylcarbamoyladenosine tRNA methylthiotransferase): involved in, IBA
- GON7 (GON7 subunit of KEOPS complex): involved in, NAS PMID:27903914
- LAGE3 (L antigen family member 3): involved in, NAS PMID:27903914
- OSGEP (O-sialoglycoprotein endopeptidase): involved in, NAS PMID:27903914
- RPS12 (ribosomal protein S12): involved in, IBA
- RPS23 (ribosomal protein S23): involved in, IMP PMID:28257692
- TP53RK (TP53 regulating kinase): involved in, NAS PMID:27903914
- TPRKB (TP53RK binding protein): involved in, NAS PMID:27903914

Complexes and other annotated entities (1):
- KEOPS tRNA N6-adenosine threonylcarbamoyltransferase complex: involved in, NAS PMID:27903914

GO term: maintenance of translational fidelity
Suppression of the occurrence of translational errors, such as codon-anticodon mis-paring, during the process of translation of a protein using an mRNA template.
Identifier: GO:1990145
Parent terms: is a macromolecule biosynthetic process; part of translation
